Organism: Homo sapiens
Source: GTRD 20.06 (part 3 of 8)
Method: at least one ChIP-seq meta-cluster of the factor in the promoter, -1000 to +100 bp from the transcription start site

Bound genes, continued:
MMP25, AC015871.4, SLC35A3, SDC3, NMNAT1, TUSC2, TFPT, ENSG00000237234, TNFAIP6, AC009133.2, NDUFV2, SIRT3, ZNF692, ENSG00000229862, COPS7A, MFNG, DPM2, AC005632.3, ADD2, RECQL4, RNU2-63P, SPDL1, ZSCAN22, GTF2IRD1, SNORD18C,
AC145207.7, NCBP3, GZF1, MAGOH, LSM11, AC008641.1, ENSG00000226048, NCKAP5L, HMGB3P4, ENSG00000256263, ITGB3, NCOR1, FAM81B, TLR1, CDC42BPA, PHF13, SPOP, HMX3, CRTAC1, ENSG00000283528, CACTIN, DLL1, RPL10AP4, ENSG00000241098, C8orf88,
UNC13D, YARS2, LINC01909, SNAP23, ENSG00000232104, GBF1, TTC21A, ENSG00000270504, ATP2B1, FERMT3, PRPF31, ENSG00000263884, ENSG00000270136, AC011516.1, ENSG00000245330, LINC02018, PRAM1, XRCC6, AC104695.4, RBM41, ZCWPW1, RGS17, ENSG00000224110, SLC11A2, TRIB3,
LOC102723701, SLC35F5, INTS6L, ENSG00000225675, NUP35, RNU6-947P, POLE2, ENSG00000250519, TULP4, ZFAND2B, LINC02104, TUBG2, AC006150.1, ANKRD46, ENSG00000260848, RBM15, HNRNPH2, AF111167.1, PFDN5, HSD17B8, SNX7, RNU2-37P, LGALS12, CEP135, MEFV,
RNF166, GDPGP1, TCTN1, PLAU, SCG5-AS1, BHLHE41, CHD3, CNTNAP1, ENSG00000228158, PANX1, ENSG00000267036, WEE2-AS1, AC092757.2, TMPRSS15, RALGAPA2, GEMIN2, ENSG00000267530, MIR1-1HG, KLHL36, EOGT, FGD5-AS1, GBX2-AS1, LOC105369147, SPOCD1, SH3GLB2,
GGCT, N4BP3, PICALM, TMEM123-DT, CCDC102B, SMDT1, ENSG00000225185, AC005288.1, NME1-NME2, TMEM109-DT, ITGA6, KBTBD2, PCDHB7, SHLD1, TENT4A, XYLT1, USP45, HCP5, FOXO1, HMGCR, CHD9, ELOVL6, LOC124903101, TP53INP2, MIR616,
ZC4H2, UNC45A, NDUFA9, PEA15-AS1, SNORA3B, PHC1, LINC02870, LOC101929657, SNX4, CNNM2, C12orf56, NDUFC2-KCTD14, AC007601.2, RNU6-2, VARS1, ENSG00000240667, ZNF782, POLQ, UBE2Q1, ZNF675, TBC1D14, ENSG00000233832, CCZ1B, PPM1J, LBHD1,
NUTM2B-AS1, AP005482.2, GCSAM, AL158832.1, GAREM2, LEKR1, MMADHC, CKAP2, ENSG00000261029, LINC02099, ENSG00000230185, ENSG00000251802, NOL12, SLC44A2, SNORD116-7, ENSG00000213731, IL20, RAPGEFL1, AHCYP2, CDNF, RAB11B-AS1, GNG7, AP001062.2, MIR3659HG, SLC9A8,
STUM, AL136131.3, NEDD1, TMEM220, EEFSEC, GTF2E2, RPS27A, RGL1, FAAH, EEF1A1P23, TAPT1-AS1, HIKESHI, CFAP58, ADGRG6, SEC24B, CAMK1D, GALNT12, ILF2, CTSC, GARS1, VNN3P, WSB2, PRCP, UBE2T, AP003396.3,
LINC00862, IFFO1, MACO1, RNU6-1220P, KRT18P37, AC087521.3, GMDS, ENSG00000280987, TARBP1, LANCL1, INO80C, ENSG00000273106, ENSG00000259717, SCRN3, SLC44A1, ENSG00000224167, CFAP410, SNORA49, GOLGA4-AS1, TOPAZ1, HYAL2, ENSG00000226822, NPR1, MTA1, TRERF1,
SIGLEC6, ARAP1-AS2, AC012368.1, ULK4, LOC105375753, MRPS35, ENSG00000258785, KRT18P35, WDR6, TGFBI, SLC27A2, MINDY2, EDAR, ADGB-DT, SLC25A22, ZSCAN5A, THAP5, ENSG00000228737, IGHV1OR21-1, ENSG00000282732, AL512604.3, FASTK, MYO9A, EPN2-AS1, RAB9A,
CIAO2A, PRELID1, LRFN4, GIT1, MROH5, AL135905.1, DMP1-AS1, NAMPT-AS1, SEC11C, CMPK1, CD3E, ZNF582-DT, SYNPO, LILRB3, THRA, TMEM14B, NANOS1, STK25, AL139424.1, TMEM170A, RPS23, BMP4, USP16, GMEB1, ENSG00000259098,
TAF12, ENSG00000279122, ENSG00000235035, ENSG00000278997, LIN28B-AS1, PAFAH1B3, RAD23B, CAPN14, NOL6, AC120498.9, CAV2-DT, GPHRA, TMEM156, TSHR, SH3BP2, AP001412.1, ZBTB7A, ENSG00000227154, ZNF165, ENSG00000266913, FIG4, ENSG00000241907, LINC02371, ARHGEF26-AS1, GIPC2,
MED1, SLC47A1, RTL3, TAFAZZIN, JAG2, KAT14, LIMS1, BEAN1, ZFYVE1, MEGF11, LAMC2, GMPPA, AL357033.3, ENSG00000260174, PCDHGA1, ENSG00000231441, ENSG00000234881, ENSG00000274605, BCAM, EIF2AK1, WDR3, RXFP4, FTL, HDGF, SLC35B1,
C2orf15, PSG8, PHF20L1, LCLAT1, RIIAD1, ENSG00000257818, AC005695.3, TRAF1, RPUSD4, PIGO-AS1, GALNT2, PPP2R2D, FAM174A, CASKIN2, ALDH1A3, ANGPTL1, SH2D2A, LEPROT, TGFBR2, CCDC138, JMY, ZCCHC2, RAB32, PREP, ELOA,
ATP2C1, CNPY1, COQ6, NUDT22, KCNK4-CATSPERZ, MPST, RTL8A, TRIM71, RBPMS, CCDC137P1, AURKA, FRZB, ENSG00000179277, ZNF121, KCNK12, GMNC, ZNF106, MIR5194, ANKRD36, ZNFX1, PRICKLE2, PANX2, KHSRP, HDDC2, C2orf78,
SKP1, ENSG00000255085, TMC5, RGS20, LOC100419458, ZNF335, KHDRBS3, AP000753.1, RUMY1, ENSG00000253688, AL357054.3, CAPZB, CCDC126, ENSG00000244239, Z99572.1, CYB5D1, LOC124905176, CPLANE2, UBALD1, H3P41, DGCR5-1, ENSG00000273796, RPS6KA2, EZR-AS1, ENSG00000283263,
NEUID, KRTAP4-9, CUL2, SLC24A1, AP001172.2, LINC02936, VKORC1L1, CSTF3, CLINT1, LPP, SELENOP, LINC01229, FN1, FSBP, ENSG00000279183, OSBPL9P5, PCBD1, ENSG00000280211, HSPA2, HIPK1-AS1, BMI1, LINC00561, WNT7A, MICAL1, CD244,
STAMBP, BAG5, ERN1, AC016722.3, PJA2, ARHGAP23, ENSG00000244676, RPS3P3, AC073508.3, ZNF671, KDM6A, AC087683.2, ENSG00000267446, NLRP1, SERINC2, ENSG00000279446, AC113194.1, TOR1A, ENSG00000283156, BECN1, CD163, CARD10, ENSG00000223791, ENSG00000214826, ENSG00000273179,
LOC100128770, SYPL1P2, TUFM, ENSG00000237373, MIR3945HG, CD68, CDH22, H1-1, AC034206.1, KLF13, FAAP100, ELAC2, LINC01779, URGCP-MRPS24, ENSG00000243243, AC121761.2, ENSG00000237074, LRFN5, LOC124904686, RDH14, CCNB2, SNORA11, AJ009632.2, ZBTB7C, LINC00910,
DBN1, PMS2P7, ENSG00000245322, RN7SL1, ZNF652, SASH1, ENSG00000259060, POU6F2, TSFM, RNA5SP469, NXPH1, MIR6090, NRAS, USF3, EEF1E1, LINC00917, GSC, MT-ND2, ICE2, FLJ46284, LRRTM3, JARID2, PSMB8, SULT1A1, CAPN2,
DCC, RABEPK, HOXD10, SNHG7, PARAIL, HCCS-DT, FAM171A1, LRP4, MIR4706, TSNAX-DISC1, RCN1, RNU4-2, ZIC5, LOC105377329, AC012615.1, RPL14, RPS26, SNTB1, RINT1, GPAM, MOGS, KDM5D, ENSG00000280087, TRAPPC13, ID3,
ZKSCAN8P2, AC005291.2, BIVM, AC026765.2, LL0XNC01-250H12.3, AC005912.2, SKIC8, LINC00427, SNCAIP-AS3, C1orf122, ENSG00000223401, MIR6089, CACNA2D1, KASH5, EEF2K, CTHRC1, PHKG1, MTFMT, ZNF577, LINC01169, DHX34, PAFAH1B2, RPS12P13, LMTK3, ANKRD35,
TRAPPC5, EPC1-AS1, ZNF527, OPA3, TNFRSF18, MLLT10, ZIM2-AS1, KLHL11, ENSG00000244301, TYW1, BRMS1, AC104187.1, TRAJ35, PXT1, CRY1, ZDHHC3, SCN2A, PGBD5, ITGB6, MIR4665, HPGDS, ENSG00000248444, DDX43P3, SELENOW, VPS13A-AS1,
RASGEF1B, TLE4, NAB2, MIR4794, POFUT2, TERT, LINC02192, KRABD5, FTH1, PSME4, AC090109.1, AC087623.2, VPS33B, CCDC102A, CIDEA, AC124067.2, ENSG00000259157, UBOX5, LINC02971, ENSG00000261595, DUSP5, NMRK2, RNU2-61P, PER2, SMC6,
ENSG00000242242, GPANK1, SS18, MIR1302-3, ENSG00000279422, GABARAPL1, ENSG00000248397, EXOC8, SPCS3-AS1, NXPH4, LNP1, AL590068.1, C12orf42, CRABP1, MYORG, NINJ1, AC073530.1, KCNIP1, TOX4, ENSG00000276771, CTIF, ZNF709, ARHGAP24, ENSG00000268685, RBAK-RBAKDN,
TM9SF4, ENSG00000280240, TSPAN2, LINC01770, ZFYVE21, BACE1, H2BC12, TRAJ37, ENSG00000277511, GREB1L, MIDEAS, GTPBP4, DHPS, DLG3, PSMD8, ENSG00000250485, ENSG00000253330, ENSG00000266473, KSR1, GFM2, RTKN, AC023137.1, ENSG00000213786, AC015813.1, ZNF524,
ENSG00000215177, MAP4K5, RN7SL635P, AC017083.1, MATCAP1, TMEM167B-DT, RALY, ANKRD34C-AS1, FAM53A, CENPS, MCM10, GATA5, MED24, APOLD1, MCM3AP, CLEC2D, ENSG00000203441, WDFY3, CUL3, LINC01162, PCF11, ENSG00000275944, UGT2B7, TGFBR3L, ENSG00000232117,
CFAP418-AS1, ENSG00000261227, LOC100420803, MRPS33, ENSG00000229927, EXOSC2, ZNF341, TPP2, SKIDA1, DOCK10, PIGQ, LOC101928893, CFAP53, SHOC2, ZNF821, ITGB2-AS1, P2RX1, NCBP1, MIR34AHG, PRXL2A, SYAP1, PLPP4, COMP, CHIC2, ENSG00000217824,
USE1, MIR4710, ZSCAN5A-AS1, FMO5, OAS3, MATK, ICAM4, ENSG00000225511, TRMT11, C7orf25, LINC01829, PXN-AS1, PNPT1, AC092171.4, FAM86B3P, LINC01776, RPP30, KLHDC3, PDZD2, ENSG00000279229, ENSG00000258568, C8orf82, NOL8, NDUFS1, C1QBP,
COPS9, ENSG00000176933, CALCOCO1, ZPR1, AHNAK2, PIGX, AC005332.4, LRP12, AMBRA1, BPI, PTPN5, AC009560.1, PRKG1-AS1, CREB3L2-AS1, ENSG00000250385, ARHGEF7, REG4, CAP2, AP004609.1, SEMA6A, ORC4, CD81-AS1, GPBP1, GAREM1, CFAP77,
GTF2H2C, SDC4, PPP1R9B, C17orf100, GDF9, YWHAH, ENSG00000219627, MSLN, AL031768.1, PPDPF, HNRNPAB, AC008494.3, PSMA7, DZIP1, PRKRIP1, MICU1, SLC51B, CCT7P2, SMG1, COL9A2, MYO1G, AC135178.4, MYSM1, CEBPA, TANGO2,
ADAMTSL2, SLC25A46, MKLN1-AS, SCN9A, UBR3, ENSG00000259513, KLF2-DT, RASGRP2, ENSG00000226886, ENSG00000212528, THOC7, ENSG00000233111, ENSG00000236677, FOXC1, NFIC, AC022098.2, SSR3, THBS2, PGM2, RALGAPA1, GJC2, MAP1B, RBM38, DNAJA2-DT, HAUS1,
BLOC1S4, RBM43, EIF2AK3-DT, HAT1, INGX, LOC124907880, MIR4487, CHKB-CPT1B, ENSG00000279320, ACVR1B, YAP1-DT, ENSG00000216378, RGS7, ENSG00000267416, ENSG00000268186, AC005837.4, ENSG00000272525, HERC4, ENSG00000249271, AGPS, LINC01497, DNAJC19, BET1, WDR17, LINC02815,
FRG1, ANKRD34A, PLEKHA5, CD109-AS1, DCTD, VWA3B, SFMBT1, ID4, GRAMD1B, ESD, ENSG00000255968, PRKAR1B, GPM6B, HMGB3, DRD2, FABP6, PLRG1, FNDC1, RNU6-1316P, LOC100996660, ZSCAN26, SAT1-DT, AC087190.2, CDK12, PSCA,
ZNF536, AL359711.2, ENSG00000201533, IQANK1, AC016027.1, SRP14-DT, LDLRAD3, SH3D19, DCDC1, NTF3, ZC3H8, MIR199B, SNORD2, AC020910.5, LOC124902280, UNKL, ZNF224, JAGN1, ENSG00000283208, EXOG, ANKRD20A3P, PSORS1C1, RPS29, PDCD2P1, AC002310.2,
FBXO25, ENSG00000235679, RAD17, NRN1L, ENSG00000215878, ENSG00000248092, DHRS9, ENSG00000256500, ARSK, DNAJC28, ZDHHC23, TMEM158, LEO1, AL162412.1, ABCB10, RNU6-263P, SMIM15, ENSG00000250344, TOPBP1, CREBL2, AC007881.3, PCBP4, RCC2, RHBDL1, ESR1,
BICC1, FAM111A, RNU6-951P, ENSG00000203497, ARL14EPL, WNK1, SLC25A23, VAMP3, C19orf25, WNT6, TASP1, PRKG2, DAO, BGLAP, AP003680.1, ZNF551, KIT, ITGB1BP1, ENSG00000183514, TFG, ENSG00000269181, LYSET, TRAPPC6A, ENSG00000260057, CLEC4OP,
ZDHHC15, TRIP12, MMP19, RPL4P2, ENSG00000151327, ENSG00000176761, TBC1D25, NID2, PTPMT1, AC096649.1, ENSG00000237259, RPL19P14, ERV3-1, KANSL1-AS1, WWC2, ARL6IP4, ZXDC, ENSG00000264057, RNF150, ELL2, ENSG00000270412, RNU4-15P, RPS6KA2-IT1, CAPG, TSEN54,
ENSG00000231187, ENSG00000259130, SLC30A1, AC100778.3, SATB2-AS1, STAT4, LINC00937, ENSG00000258086, ENSG00000232412, ENSG00000281808, TUT7, ANAPC5, COQ3, ENSG00000225864, CHMP2B, ENSG00000266441, GDF5, AC008438.2, H2BC10, ARNT, SAP30BP, ABCG2, GPC4, PRR35, COPG2,
SP3, SLC71A3P, KLHL18, KLF3, AC019131.1, PLPP3, CSTPP1, GPR137C, MGAT5, ADAMTS6, TMPOP2, MAN1C1, ST3GAL4, AC027801.3, SPA17, LITAF, AC005304.1, AC136475.4, SPAG7, TRAV27, DNAJC25, SLC12A9-AS1, AC115618.2, GLB1L, AC010761.2,
CLEC10A, RIMS3, AL360182.2, PIP5KL1, RASA2, ENSG00000249898, RTKN2, EPAS1, TOGARAM2, MIR1289-1, POLR3K, MITD1, ENSG00000260285, CIDEC, AC006213.2, SUN5, H4C5, TRA2A, LSM1, PCDHGA11, MRPS31, TMEM30CP, NAA50, TOP3A, NAV2,
AL589739.1, LARP7, ABHD14A, PRRC2B, CISD3, ENSG00000261522, MYO6, FBRSL1, RNF11, FERMT2, HMOX1, ZMYND19, HRH1, KRTAP2-4, BTBD2, ELF4, STRN3, DNASE1L1, NOS3, LZTS1, CDC5L, SPAST, TULP3, ENSG00000250629, ZNF257,
WDR89, ZNF195, AL445190.1, ATP5F1BP1, SEMA6C, AC129492.2, AC013726.1, RALGDS, ENSG00000230457, ZNF579, AC010761.6, WDR18, PLAUR, PLEKHM1, ANAPC15, EEF1G, ARSG, SSB, ELN-AS1, POLR2J, LOC283683, SV2B, CIMAP1C, GGT7, ENSG00000234193,
CCT2, TK2, ENSG00000258563, LENG8, MDH1B, CCDC24, STOM, MROH1, ENSG00000250938, MAP3K4, LINC01426, CDK5RAP3, PLCE1, EPHA7, ENSG00000225264, ENSG00000239569, TACSTD2, IER3, ENSG00000214533, LINC00533, BUD31, EIF4G2, ARMC5, CNOT6, PPARGC1B,
ENSG00000253257, EDEM3, ZNF271P, VASH2, ENSG00000197536, IFITM2, TRIM38, FNDC11, PRICKLE3, AC003102.1, TSLIG1, S100A13, G6PD, SNRPA1-DT, B4GAT1, UQCRFS1-DT, RPL8P5, ADGB, SFT2D1, ENSG00000229652, AP001922.6, PLEKHG4, PEMT, NRTN, KIAA1217,
NECTIN1, PAX9, DCAF17, ENSG00000226779, ZSWIM5, ENSG00000259066, MIR4521, NRXN1, SPINT2, AC127522.1, TMEM260, ENSG00000227397, RPL39L, AL354813.1, AC013403.2, RAET1E, LINC01503, TAPBP, ZSWIM1, MIR4497, FTSJ1, ZNF767P, SH3BGRL2, FAM133GP, RASL11A,
CNP, ARL11, ENSG00000261730, CHM, NUP93-DT, UCN2, LOC105372253, LOC101927410, EI24, DNAJC12, PRR7, AC022511.1, DOCK4, ENPP2, ZNG1A, DYRK3, ENSG00000259838, ENSG00000206417, FICD, MARCHF10, FNDC5, NPIPB8, NANP, COPS4, INSL6,
SPATA2, SSBP2, RLF, PHETA1, ABCF2, GSG1, NIT2, ENSG00000272081, EFNA2, MRPL3, AC022154.1, ZNF267, HOXA6, ADAMTS7, AL157904.1, MYCBP2, IFT80, MTCL2, F12, KCNK1, AC122719.2, GABPB2, AC007950.2, UBXN7-AS1, KLF16,
NDUFAF6, ENSG00000236751, BLCAP, PPM1B, AC025810.1, WARS1, DNAAF4, ENSG00000232915, ENSG00000279809, ENSG00000283590, NR2F2, ENSG00000259910, DMAP1, ENSG00000260018, IRF7, CHURC1-FNTB, LHFPL6, AF213884.3, PPP2R5C, VAMP2, DGAT2, CETN3, AL353152.1, LINC02987, MROCKI,
ENSG00000251516, LNPEP, ENSG00000257303, NUS1, PNPO, PRRT1, PMF1, HLA-L, PDC-AS1, MTCO1P35, WNT5A, TRBD1, ENSG00000256861, MIR203A, AC007250.1, MIR4252, BARX1-DT, ABRAXAS1, ZNF586, HSH2D, RN7SL418P, ATP6V1H, CCDC116, NIFK, TRAF2,
FGFR3, ENTPD4, DAB2IP, FAN1, GORAB, HTATIP2, YTHDF3, LINC01322, LOC124903398, PARN, VWC2L, ENSG00000187695, RYR2, AC026202.3, FDX1, ZBED4, STXBP5L, ENSG00000260944, SART3, FRMD4B, UQCRBP2, ENSG00000233871, TBCD, PNKP, TSSK6,
MIR559, AC105020.6, LINC01124, PTPN1, FLI1, SLBP, GUK1, RBP1, IRAG1-AS1, CD55, ANKRD55-AS1, SPANXA1, ETV4, NOG, PRSS48, NRSN2-AS1, AGO4, AC114808.1, MRPS12, AL590644.1, LZTR1, FOXO3, DKK3, EGFLAM-AS5, ZNF764,
NRIP1, ENSG00000248050, ENSG00000255270, NDUFS4, AL360012.1, IPO5, RSPH3, HK2-DT, TIPIN, GRHL1, KIF17, ENSG00000280400, CLN6, TENM4, TG, TCF25, AL357033.1, AC144836.1, ENSG00000184220, TARBP2, JUND, DPP8, OTUD5, LOC105372969, PPCDC,
AC003991.1, ETNK2, CLCN6, CLIP4, AP003392.4, IGHVII-60-1, NRP2, SLC4A8-AS1, SPOPL, BMP8B, DDX3Y, SNORA44, MRPS2, SORL1, ENSG00000273724, USP7, NKX6-1, ZNF8, TCP1, ENSG00000275386, ENSG00000258590, GSTM4, ZSCAN16-AS1, CD9, DDX25,
AC017048.3, AC010271.2, TAF5L, CHD7, NBPF10, GAPT, RBPMS-AS1, CTB-30L5.1, ANXA2R, SMIM30, PPP1R1B, TERC, VWA1, ENSG00000266904, TM4SF4, GRIK4, TMEM11-DT, TDP2, WIPF2, MGAT2, AL122008.1, ENSG00000234680, ENSG00000279235, DLX6, ENSG00000279423,
JMJD6, RNF113A, WBP2NL, ECH1, GOT1, SELENOM, PRKACB, SYNRG, SF3A3, AC005180.2, CLNS1A, ZFTA, SLC9B1P3, ENSG00000280248, SNORD1C, FMC1-LUC7L2, RSPH1-DT, RCOR3, HLA-A, ENSG00000232725, SPATA7, NUMA1-AS1, PFKFB2, CDKN2B, CORO6,
ZFAND4, STUB1, MBNL3, ENSG00000272139, SBDSP1, ALG13, RAD1, AC004471.1, NOVA1, KLHL24, ELFN2, B4GALT1-AS1, LRRC25, ENSG00000267348, NR2E1, ZNF552, FAM76A, MYO1A, AL035427.1, LOC105369885, ENSG00000227589, SNORA80D, MIR301B, LINC02175, MIER2,
SLC25A12, AARS2, ELOVL4, USP6NL-AS1, LRRCC1, ZNF530, PRKCQ-AS1, AL049775.2, NAGK, KXD1, ENSG00000272916, FADS2, HVCN1, TENM2, LINC01270, ENSG00000233664, FAM81A, ENSG00000279692, TRGV7, MECR, IMMT, TRAPPC1, ZNF202, LOC105372165, RNA5S9,
LRPAP1, RASA4B, SLC60A2-DT, FUZ, ACVR2B, LINC02739, CCDC134, LOC102724446, UBL5, SMIM10L2A, STIL, LINC00574, ZNF8-DT, WNT7B, EIF3I, AC005520.5, PLS3-AS1, MSH5, SPCS1, AGAP2-AS1, KLHL22, CCDC88A, LAP3, PFDN4, PIGY,
ENSG00000254635, PCIF1, AC009229.3, TM9SF1, FAM219B, KLF11, ENSG00000251003, NEK6, RNA5SP40, ZNF185, SLC7A5P1, TPBG, FGF14-IT1, LOC105376314, ENSG00000228624, UBQLN1-AS1, RIPOR3, BRICD5, FAM133FP, OSM, TOX2, GPCPD1, RNA5SP202, HSPB9, ENSG00000238344,
TONSL, EMC7, NSUN2, PPIL3, FNIP1, KCTD19, SLC9A2, MAP3K21, TUBE1, SLC26A11, PML, FAM86B2, PRMT9, SORCS2, MAIP1, NAPB, TMEM165, GDF15, AL138966.2, ENSG00000230710, CNBD1, AC099524.1, CKLF, SAV1, ENSG00000223935,
ZNF493, RC3H1-DT, HAVCR1, AL354824.1, PM20D2, CTSH, SLC25A5-AS1, LINC01849, NUFIP1, ENSG00000253549, ATXN2-AS, TUSC3, DOK3, RN7SL653P, SCAF8, KIF5C, ATAD3A, DET1, IARS1, LINC02434, TMX4, RXFP3, AP000808.1, PRKCQ, C1orf105,
CCDC71, SWI5, AC135388.1, RNASEH2B, CUL7, PALMD, SCAF4, ENSG00000253512, ENSG00000272384, IGLV6-57, CELF2, VIPR2, UBE2L6, ZMIZ1, POLR2J2-UPK3BL1, TM7SF3, TXLNB, TAF1A, MIER1, MANEAL, ALCAM, STAU1, IL12B, AL117378.2, AP1G1,
ENSG00000277460, RARS1, UBA5, SLC71A2, AC254633.1, ZBTB45, PDHA1P1, SNORA84, ENSG00000236349, TRIM29, AC016687.2, H2BC5, LINC01275, CMTM3, ENSG00000243501, LOC124900407, AGXT, LOC105374428, JAK1, LGALS2, CLASP2, CEACAM16-AS1, LOC100131041, PRMT2IP, AC005332.1,
EOMES, AC068205.2, RNU5E-1, DEDD2, NFATC2IP, SLC39A13, GNRHR2, FRRS1, WDR62, AC016831.1, ENSG00000234816, MTMR3, RNU6-239P, RPL30P9, KRTAP4-1, TMEM177, AC096992.2, LYSMD4, SEC23A-AS1, ENSG00000251604, ZNF550, GHET1, EEF1A1P45, AC008770.3, CALR,
EGR1, KCNJ10, AC079414.3, RBM17, TOMM34, AC008764.7, MEOX1, GPR176-DT, BMP2K, CRTC3-AS1, AP002770.1, KIF13A, TRO, PRRT3-AS1, ZNF512B, FAM117B, ENSG00000142539, ZNF443, INTS12, RPIA, MIR4526, AC104063.1, MTHFR, KBTBD11-OT1, MAB21L3,
FYTTD1, PTCD2, HBQ1, AC069209.1, PCNX3, RNF187, AMIGO2, CSNK1G1, LINC02572, TUT1, BRD3OS, DPH5, ENSG00000228801, COQ8B, B3GALT9, ENSG00000249266, PPP1R42, GAS1, AC079336.1, LOC107984643, MRI1, ENSG00000264538, AC127024.2, CSTF1, ATAT1,
VAV3-AS1, KPNA1, AC073610.2, ANKMY2, MTCL1, RIMKLA, ENSG00000259307, ENSG00000233747, AC006116.6, CIRSR, ENSG00000228437, RNF216, ENSG00000259080, AC098850.2, MCM4, ENSG00000254279, CCNYL1, HRH2, KCNH6, RNU6-564P, RNU6-535P, NFIX, RNU1-39P, AC079610.1, EMG1-1,
MSRB1, RNU1-19P, ENSG00000224078, RAB42, TOM1L2, TOMM20, SKA1, COL4A4, SLC25A29, TPP1, AASDHPPT, SEPTIN7-DT, IFT172, ACVR1, RAB36, SIN3B, RANBP6, NBEAL1, AKAP9, TUBA4A, ENSG00000278973, MOK, VSIR, MTMR4, DKKL1,
PPP1R12A-AS1, LOC400622, MIPEP, SMUG1, SPIRE2, AC008763.1, AC009097.4, ABHD10, WDR46, ENSG00000213778, CENPF, ITGAV, MIR4500HG, DBP, AC008115.3, WDR81, DSG2, FIP1L1, AKAP3, AVEN, BNIP3P11, DENND6A, CDC37L1, ENSG00000205622, AMMECR1L,
SUGT1, PTGR3, PDE4D, MRTFA, FH, STAT5A, RGS2, GADD45GIP1, EFR3B, ASCC3, CCDC122, KCTD9, MKRN2, LOC101928295, MRPL42, HLA-E, LGI4, NTN1, ENSG00000243024, RAB5C, ABCA2, DGKG, COG7, RPL8P4, ENSG00000282996,
LMNTD1, RNF122, LRTM1, AL080317.1, SPRYD3, PTK6, NDUFA1, DHCR24, TMEM201, TAF9B, SELENOI, AL357078.1, LINC00467, ZHX2, RPS6KB2, ETNPPL, PPP2R3A, PARPBP, ENSG00000280530, ENSG00000234571, ENSG00000224647, ENSG00000270419, ACOT13, SCYL1, FAF2,
KLHDC2, FKBP8, GIRGL, RPGRIP1L, TFAP2E, DNAJA1, SAPCD1, RNU6-709P, DNAL4, AL121578.3, AL022328.3, RALBP1, LCIIAR, LINC01664, ESYT1, RSPRY1, INKA1, GTSE1, MIR6747, AL136298.1, GEMIN5, PROX1, ENSG00000230515, LUZP1, SERPINB7,
KLRK1, EPB41L3, ANKRD44, ADCY6-DT, SNORA50C, TXNL4A, ENSG00000269145, MRPL13, ENSG00000233410, AC021422.1, MIMS2, AP1S3, AL121992.2, ENSG00000279605, MAMDC4, CDKN2B-AS1, CPQ, ENSG00000236053, UFSP1, XYLT2, TREX1, NDUFAF2, PALM2, CWC25, REV1,
ISLR2-AS1, NAA15, Z83839.2, RIN2, MAPK8IP2, DNAJC27, RNF181, AL158211.3, WARS2, ODAD4, SLC25A19, PCSK6, ZMYM3, TFR2, ENSG00000280140, IL2RG, AIM2, SLC41A1, PARK7, GPER1, SPAG16, STK32C, TYSND1, MTND5P12, BRPF1,
HSPA13, PREX2, ZNF160, PTCD3, TVP23C, IFT81, METTL21A, MRNIP-DT, ARL6IP1, MAN2B2, MRPS17, EPS8L1, ARHGAP21, FAM193B, ZSCAN23, AC010735.2, CPLX3, HOXA10-AS, PAK2, ENSG00000250644, MSANTD2, MIR6882, ENSG00000229400, HAUS4, IGFBP7-AS1,
NATD1, CIP2A, USP4, QSER1, PPFIBP2, CNTN2, PPID, NAA30, RASD1, ERICH6, TAF5, AC106820.4, ENSG00000259348, LZTFL1, CIBAR1-DT, RPUSD1, ANKRD53, FRAT2, PSENEN, TUBA1C, CCDC159, OTUB1, RGL2, SMAD1, AP001107.3,
NARS1, CD4, SIRPB1, ENSG00000182257, HIGD2B, SERINC3, LOC124900256, CLPTM1, COSMOC, ENSG00000279181, RC3H2, ENSG00000259474, ENSG00000260729, LOC105379327, RNA5SP456, NPS, BMP1, ATXN1L, PIGG, TEX41, WDR38, DUT-AS1, SLC25A25, VAMP8, ENSG00000256514,
FCGR1CP, KCNG4, ADD3-AS1, LINC00856, GSTA3, SOX9-AS1, CFAP92, SERGEF, ENSG00000269038, SLC38A7, ENSG00000277142, ABCC8, AKR1C3, BIRC6, PEPD, TICAM2, LINC00968, TMEM141, LIPE, TSGA10, HEY1, ENSG00000272476, XIRP1, ENSG00000227543, GRM1,
CHEK1, OSCP1, DDX49, DHX33, CXXC5, ZNG1F, ENSG00000220804, ILRUN-AS1, ZNF175, DPH3, SYTL4, MPDU1-AS1, ENSG00000225760, NAPRT, RTF1, SLC12A6, RNF139, KCNS1, HTR5A, TJP1, CSMD2, EYA4, SLC28A2-AS1, RTL9, EEF1A1,
ENSG00000261645, AC093248.1, LINC02898, PDGFC, AP001099.1, LINC01397, SPANXB1, ZFP90, ZBTB21, POLR1F, DHX38, ENSG00000264431, MPV17L, FAM43A, ABHD16A, RETSAT, LINC02846, NDUFB5, PCGF2, SETD6, LINC00901, TMEM126A, UTP20, MAP4K1, RERG-AS1,
AL137856.1, CHCHD1, HSPB2, MIR4536-1, NPIPB4, LNC-LBCS, ADGRL1, ATP8B2, ENSG00000262099, MIR146B, SRSF3, ENSG00000224988, ENSG00000112541, CEP162, TTC27, MTIF2, PVRIG, CTDSP2, DNAJC9-AS1, ZNF665, ENSG00000248903, ENSG00000228791, NAA35, COL3A1, C8orf48,
PGS1, OTUB2, TOLLIP, MAD2L1BP, STAG2, LINC01353, SRPK2, XPNPEP3, AP000432.1, RNU6-601P, HDHD2, DMTF1-AS1, ENSG00000238279, MB, SCGB2A1, POLH, PLEKHN1, UQCRC1, PEBP1, DARS2, KDM4B, FAM131A, VPS45, GGN, FAM27C,
SNORA65, ROR1, LRCH1, C10orf88, SPEN-AS1, RAB11FIP3, ASIC1, ENSG00000260411, WLS, EPS8, LINC03040, CCK, ZNF571, SAAL1, LINC02068, PLGRKT, TPCN1, NAF1, RPS3, PHAX, TRAV29DV5, CROCCP3, SCGB1C2, DNAJC21, FYB1,
TCEA2, ENSG00000272524, FBXO5, CHCHD3, OTUD7B, HOXD13, RN7SKP193, RNU6-112P, BGN, WRAP73, POLE, MCCC2, SNED1, ENSG00000262691, INHA, PIP5K1A, CSTB, SNORD52, MIR4293, RORA, PAFAH1B1, ENSG00000263433, MDM4, ZNF605, ANKRD42-DT,
ENSG00000249372, ZKSCAN8, GTPBP8, PHF14, AK4, MIR4458HG, CLEC3B, PLCH1, NEAT1, ENSG00000227247, LZTS2, LINC03050, ENSG00000277795, ACSS2, ETNK1, AIRE, RNU6-863P, LINC01359, ENSG00000232298, ARHGAP32, PRKAB1, OSCAR, MIR591, IMPG2, SLC5A6,
ELN, LRRC1, ENSG00000268400, SCAF1, RNVU1-27, ENSG00000255159, SIM1, ENSG00000259843, HDAC6, DIO2, NKIRAS2, LOC100421173, PRAME-AS, MFSD12, MYO1B, KIFAP3, CCDC15, C19orf48P, MIR3913-1, LOC101927344, ATP6V0CP3, MIR3934, HIST2H2AA4, RGS18, ASTN2,
TTLL3, AIP, SMIM2-AS1, SOBP, GGA2, Z85994.1, ENSG00000279877, SV2A, ENSG00000280233, LINC00664, MYL2, ENSG00000232480, ENSG00000273998, TOR1B, ENSG00000228027, PRMT8, ADCY7, PKIA, SNORA73B, PSMG4, AC092944.1, ECD, TRAPPC6B, SHTN1, RAB35-AS1,
ENSG00000259867, MIR1258, NMU, MCUB, ENSG00000224155, GAL3ST1, GPR143, MPC1, LOC100131496, RN7SL774P, SOX13, RPL21P2, INTS7, CCDC63, HACE1, LINC00964, DPCD, ZDHHC16, PXDC1, ENSG00000266891, SHLD2P1, FMOD, RBM33-DT, PLD6, RAN,
ENSG00000253852, RPL21P25, AL357127.1, AFF4, AL161937.1, PTENP1, TAS2R63P, TNFSF13B, LOC124905067, TIMM17A, RBIS, ENSG00000282501, ENSG00000254271, H2BC11, FYCO1, AC005342.1, AL356108.1, EIF4A1, AC022778.1, CREB3L2, DDX11L10, ARFRP1, RAPGEF6, NPAT, IPO9,
ORC3, ENSG00000279901, LNCMB1, TEC, TRAV39, GFI1B, TEN1, LMX1B-DT, ROPN1L, ENSG00000253771, SLC18A3, AZGP1P2, SLC1A3, ENSG00000268744, ZNF473CR, SNORD12C, ENSG00000254979, H2AC25, CXCL8, DNAJC17, GRID1, MDN1, ENSG00000139323, ECHDC2, AL009181.1,
F2RL2, NET1, NEUROG3, ENSG00000261884, CMTM4, GALK1, AL596094.1, EXOC7, SPTLC3, RPS15P2, SAP130, VRK1, PCDHA4, YME1L1, SGCB, AC006064.5, F3, ENSG00000246596, ENSG00000258425, FLYWCH1, ZDHHC18, SNX5, PIGB, LRP4-AS1, ENSG00000272721,
EXOC4, AL442128.2, KIFC1, ADAMTS3, GNE, UGGT2, PARD6G-AS1, C3orf18, SORD, GAL, ENSG00000269588, TRAV9-2, CLN3, PARVG, RNU5B-1, CFAP157, ENSG00000205534, KRT73-AS1, C5, MED13, ZNF880, AKT3, ZNF285, LINC00896, AL031668.1,
H3C1, CSTF2T, ZFP41, ASTE1, CROCCP2, AL157888.1, ZNF503, PRKACA, ENSG00000251689, TIMELESS, AL021878.2, ENSG00000255513, MCM3, AADAT, AC009570.1, RNA5SP257, MAP2, PKD1P6, FBXO33, ENSG00000259059, H2AC8, AL353622.2, LINC01402, AC010654.1, LINC01409,
KIF5A, MAP3K2, PPP5C, CEBPZOS, CYB5R3, LOC107986281, ZNF274, C17orf67, EIF3M, SAMSN1, RBPJ, H4C3, TRAJ59, KPTN, TMCO6, MCU, ENSG00000264970, SNX2, ASAP2, UHRF2, RFXANK, SNX3, DNM2, MIR4715, UNC50,
ZNF227, CCDC27, A2M-AS1, AC025162.2, MIR5708, CATIP, LINC02569, NDUFB7, SLCO4A1, UNC119, ZNF570, MNT, IKBIP, USP17L24, AHCTF1, NIPAL1, ENSG00000253396, SLC16A10, SLC4A10, PPIAP68, OSER1, CPEB3, LOC105372430, CRLF3, P2RY14,
P3H3, CCT6P1, INO80, RRS1, SP140, AF129408.1, EXOSC7, ENDOD1, MMP28, ZNF598, ENSG00000254992, CLXN, PIK3IP1, ENSG00000221031, TEAD2, MIR1229, C16orf54, ZNF174, IRF5, AL023881.1, MRPS22, GDA, AL357558.1, POLD4, KIAA1328,
SNORD116-3, DISP2, ZNF41, LOC101927018, ANKHD1-EIF4EBP3, DRC5, SUSD4, MGME1, ENSG00000228322, CDC7, LINC01028, IPO4, DNAJC9, RBBP8, AC010328.1, HMGXB3, ENSG00000223899, STARD10, KCNB2, RNU4ATAC18P, ENSG00000258689, ENO4, SBF2, ZNF222, ZC3H12D,
SETD2, RPL5P24, NUDCD1, OGA, HHEX, AVPR1B-DT, ZHX1-C8orf76, ATP5PO, B4GALT2, AL360181.1, CDC42SE2, AC078850.2, DLG5, LERFS, ENSG00000269961, ITGB4, OSBP2, LHX4, ENSG00000250770, AC114271.1, SIGLEC17P, YJU2B, SUMO2, ENSG00000251670, MAEL,
AC093152.1, ZBTB37, RNU6-1243P, RELT, ENSG00000243479, NGF, COX6C, WDR77, SDE2, DNAAF1, ESS2, GTF2IRD1P1, RNU6-310P, SRRM5, RPL5P28, ENSG00000250622, AL031670.1, ADISSP, KLHL41, RNF157, TPD52L2, SNHG8, ZFP30, BRIX1, PCDHGA9,
ENSG00000275693, MAP3K7CL, MIR1243, ENSG00000280035, NDUFB1, ENSG00000261691, LOC102723305, AL020996.1, DRAXIN, CCDC90B, NUP50-DT, IGLV11-55, POLR2B, AC138466.3, ENSG00000262294, TRAFD1, RFESD, MIS18BP1, PRMT7, P2RY8, KCTD17, ZDHHC21, SHB, DNAI7, PCDHGB6,
ERVMER34-1, CHERP, ZNF134, TDRD10, FAM156A, ENSG00000253125, CEP192, CAPN8, ZNF571-AS1, SLC5A4-AS1, WDHD1, CTSF, HEATR6, ENSG00000280040, SERPINB6, RN7SL38P, CCSER1, FTX, CNTRL, ZNF773, GPR37L1, CICP12, AC004528.1, WIPI1, MTHFD2L,
ENSG00000232903, RNU6-933P, RNASEH2A, SEMA7A, USP5, DDIT4-AS1, BPNT1, H3P11, APEH, AC134312.4, CDK18, SRCAP-AS1, ATG9A, UGCG, VPS33B-DT, PLBD2, MIR661, ACADM, ENSG00000231793, AP000547.3, ENSG00000250692, CRACR2B, ENOSF1, ENSG00000239911, AC000058.1,
ENSG00000264300, RANBP3L, CNST, ANKRA2, AC105105.2, TMEM222, LIN7B, ELMO2, MIR3663, SF3B4, NFKBIB, LTBP4, MNAT1, ENSG00000257252, POLR3D, RNF19A, PPFIA3, RND1, AC063962.1, MARCHF8, NYAP1, ENSG00000229792, TRPC1, POGK, FCRL4,
TMPPE, ZNF626, FAM184A, RTN1, ENSG00000234627, ENSG00000256972, LOC124903523, ANKLE2, UVSSA, AC009812.1, MREG, AC010145.1, CIB1, RBM12B-DT, ODAD3, MBTPS1, ENSG00000256966, LOC124900414, BNIP3P3, SQLE-DT, ECI2-DT, THSD1, DLAT, SLC27A4, TRPV3,
PPP1R7, ARPC5L, RTRAF, ENSG00000258623, ENSG00000256100, NR4A1AS, GOLIM4, AC091564.2, ZNF611, ENSG00000267598, CCND3, MRPS24, EIF2S1, ORAI1, GLDC, TEPSIN, SPNS1, NUCKS1, FXYD2, ANXA1, CASP8AP2, GALK2, ZNF439, UBE2Q2P1, SIKE1,
IQCC, FOXP2, ENTPD5, ENSG00000259215, LINC01550, TAS2R2, ENSG00000259621, LINC02172, UACA, ENSG00000235911, LOC100129589, FLRT3, CCDC9B, ALDH6A1, EEPD1, GRIP1, RGMB, MFAP3, LINC02984, STIM2-AS1, ZNF843, VPS13D, ENSG00000265469, ENSG00000248821, PARP9,
AL161756.1, RRH, CPPED1, LINC02693, SNORA78, MIRLET7A2, RNPEP, USP2, LRRC32, MIR3154, CDC37, PCOLCE, LOC101926907, TGFB1I1, WHRN, CENPX, SLC7A7, PCNX4, GARIN1B, DDN-AS1, AK6, UBTF, GON7, DIS3L, BIRC2,
CYP2U1, MDGA1, AC092535.4, RNASE11, PIGBOS1, PFN2, ANP32E, TYW3, EPN2, DICER1-AS1, SLCO5A1-AS1, DLX4, NEBL, ENSG00000224043, TRPV4, ENSG00000271853, GINS2, SDF2, BNIP2, PRUNE2, PLA2G4A, IFITM1, ENSG00000255949, LTBP2, GDI1

Factor: BRD9 (bromodomain containing 9)
